GO term: ribosomal small subunit biogenesis
Species: Homo sapiens
Database: Gene Ontology annotations
Description: A cellular process that results in the biosynthesis of constituent macromolecules, assembly, and arrangement of constituent parts of a small ribosomal subunit; includes transport to the sites of protein synthesis.
Identifier: GO:0042274
Synonyms: ribosomal small subunit biogenesis and assembly
Parent terms: is a ribonucleoprotein complex biogenesis; part of ribosome biogenesis
Child terms with annotated genes: ribosomal small subunit assembly (20); maturation of SSU-rRNA (71)
Aspect: biological process
Evidence codes: IBA biological aspect of ancestor; IDA direct assay; IEA electronic annotation; IMP mutant phenotype; ISS sequence or structural similarity

Genes annotated directly (77):
- AATF (apoptosis antagonizing transcription factor): involved in, IDA PMID:34516797
- AK6 (adenylate kinase 6): involved in, IEA
- BMS1 (BMS1 ribosome biogenesis factor): involved in, IDA PMID:34516797; IEA
- DHX37 (DEAH-box helicase 37): involved in, IDA PMID:34516797
- DIMT1 (DIM1 rRNA methyltransferase and ribosome maturation factor): involved in, IDA PMID:34516797
- DNTTIP2 (deoxynucleotidyltransferase terminal interacting protein 2): involved in, IDA PMID:34516797
- EMG1 (EMG1 N1-specific pseudouridine methyltransferase): involved in, IMP PMID:27798105; IDA PMID:34516797; ISS
- EXOSC10 (exosome component 10): involved in, IDA PMID:34516797
- FBL (fibrillarin rRNA 2'-O-methyltransferase): involved in, IDA PMID:34516797
- FCF1 (FCF1 rRNA-processing protein): involved in, IDA PMID:34516797; IEA
- FSAF1 (40S small subunit processome assembly factor 1): involved in, IDA PMID:34516797
- HEATR1 (HEAT repeat containing 1): involved in, IDA PMID:34516797
- IMP3 (IMP U3 small nucleolar ribonucleoprotein 3): involved in, IDA PMID:34516797; IBA
- IMP4 (IMP U3 small nucleolar ribonucleoprotein 4): involved in, IDA PMID:34516797; IBA; IEA
- KRR1 (KRR1 small subunit processome component): involved in, IDA PMID:34516797
- LTV1 (LTV1 ribosome biogenesis factor): involved in, IEA; IBA
- METTL17 (methyltransferase like 17): involved in, ISS; IEA
- MPHOSPH10 (M-phase phosphoprotein 10): involved in, IDA PMID:34516797
- NAT10 (N-acetyltransferase 10): involved in, IDA PMID:34516797; IEA
- NGDN (neuroguidin): involved in, IDA PMID:34516797
- NOB1 (NIN1 (RPN12) binding protein 1 homolog): involved in, IEA
- NOC4L (nucleolar complex associated 4 homolog): involved in, IMP PMID:27798105
- NOL6 (nucleolar protein 6): involved in, IDA PMID:34516797; IBA
- NOL7 (nucleolar protein 7): involved in, IDA PMID:34516797
- NOM1 (nucleolar protein with MIF4G domain 1): involved in, IBA
- NOP14 (NOP14 nucleolar protein): involved in, IMP PMID:27798105; ISS
- NOP56 (NOP56 ribonucleoprotein): involved in, IDA PMID:34516797
- NOP58 (NOP58 ribonucleoprotein): involved in, IDA PMID:34516797
- NPM1 (nucleophosmin 1): involved in, IBA
- PDCD2 (programmed cell death 2): involved in, IMP PMID:33245768
- PNO1 (partner of NOB1 homolog): involved in, IDA PMID:34516797
- PWP2 (PWP2 small subunit processome component): involved in, IDA PMID:34516797
- RCL1 (RNA terminal phosphate cyclase like 1): involved in, IDA PMID:34516797; IEA
- RIOK1 (RIO kinase 1): involved in, IMP PMID:22072790
- RIOK2 (RIO kinase 2): involved in, IMP PMID:19564402
- RPS11 (ribosomal protein S11): involved in, IDA PMID:34516797
- RPS12 (ribosomal protein S12): involved in, IDA PMID:34516797; IBA
- RPS13 (ribosomal protein S13): involved in, IDA PMID:34516797
- RPS14 (ribosomal protein S14): involved in, IDA PMID:34516797
- RPS15 (ribosomal protein S15): involved in, IMP PMID:18697920
- RPS15A (ribosomal protein S15a): involved in, IDA PMID:34516797
- RPS16 (ribosomal protein S16): involved in, IMP PMID:18697920; IDA PMID:34516797
- RPS17 (ribosomal protein S17): involved in, IMP PMID:18697920; IDA PMID:34516797
- RPS19 (ribosomal protein S19): involved in, IMP PMID:18697920; IDA PMID:34516797
- RPS19BP1 (ribosomal protein S19 binding protein 1): involved in, IDA PMID:34516797
- RPS23 (ribosomal protein S23): involved in, IDA PMID:34516797
- RPS24 (ribosomal protein S24): involved in, IMP PMID:18230666; IMP PMID:18697920; IDA PMID:34516797
- RPS25 (ribosomal protein S25): involved in, IMP PMID:18697920
- RPS27 (ribosomal protein S27): involved in, IDA PMID:34516797
- RPS27A (ribosomal protein S27a): involved in, IDA PMID:34516797
- RPS28 (ribosomal protein S28): involved in, IMP PMID:18697920; IDA PMID:34516797
- RPS3A (ribosomal protein S3A): involved in, IDA PMID:34516797
- RPS4X (ribosomal protein S4 X-linked): involved in, IDA PMID:34516797
- RPS5 (ribosomal protein S5): involved in, IDA PMID:34516797
- RPS6 (ribosomal protein S6): involved in, IMP PMID:18697920; IDA PMID:34516797
- RPS7 (ribosomal protein S7): involved in, IMP PMID:18697920; IDA PMID:34516797; IBA
- RPS8 (ribosomal protein S8): involved in, IDA PMID:34516797
- RPS9 (ribosomal protein S9): involved in, IDA PMID:34516797; IBA
- RRP36 (ribosomal RNA processing 36): involved in, IDA PMID:20038530
- RRP7A (ribosomal RNA processing 7 homolog A): involved in, IDA PMID:34516797
- RRP9 (ribosomal RNA processing 9, U3 small nucleolar RNA binding protein): involved in, IDA PMID:34516797
- SNU13 (small nuclear ribonucleoprotein 13): involved in, IDA PMID:34516797
- SURF6 (surfeit 6): involved in, IBA
- TBL3 (transducin beta like 3): involved in, IDA PMID:34516797
- UTP11 (UTP11 small subunit processome component): involved in, IDA PMID:34516797
- UTP14A (UTP14A small subunit processome component): involved in, IMP PMID:27798105
- UTP15 (UTP15 small subunit processome component): involved in, IDA PMID:34516797
- UTP18 (UTP18 small subunit processome component): involved in, IDA PMID:34516797
- UTP20 (UTP20 small subunit processome component): involved in, IDA PMID:34516797
- UTP3 (UTP3 small subunit processome component): involved in, IDA PMID:34516797
- UTP4 (UTP4 small subunit processome component): involved in, IDA PMID:34516797
- UTP6 (UTP6 small subunit processome component): involved in, IDA PMID:34516797
- WDR3 (WD repeat domain 3): involved in, IDA PMID:34516797
- WDR36 (WD repeat domain 36): involved in, IDA PMID:34516797; IBA
- WDR43 (WD repeat domain 43): involved in, IDA PMID:34516797
- WDR46 (WD repeat domain 46): involved in, IDA PMID:34516797
- WDR75 (WD repeat domain 75): involved in, IDA PMID:34516797

Further genes annotated to more specific terms (34):
- SLX9 (SLX9 ribosome biogenesis factor)
- NOP9 (NOP9 nucleolar protein)
- RPP40 (ribonuclease P/MRP subunit p40)
- PRKDC (protein kinase, DNA-activated, catalytic subunit)
- KRI1 (KRI1 homolog)
- ABT1 (activator of basal transcription 1)
- RCC1L (RCC1 like)
- MCAT (malonyl-CoA-acyl carrier protein transacylase)
- RRS1 (regulator of ribosome synthesis 1)
- RPS21 (ribosomal protein S21)
- FAU (FAU ubiquitin like and ribosomal protein S30 fusion)
- XRCC5 (X-ray repair cross complementing 5)
- NOL10 (nucleolar protein 10)
- ERAL1 (Era like 12S mitochondrial rRNA chaperone 1)
- DDX52 (DExD-box helicase 52)
- TSR2 (TSR2 ribosome maturation factor)
- DCAF13 (DDB1 and CUL4 associated factor 13)
- UTP23 (UTP23 small subunit processome component)
- SRFBP1 (serum response factor binding protein 1)
- METTL15 (methyltransferase 15, mitochondrial 12S rRNA N4-cytidine)
- UTP25 (UTP25 small subunit processome component)
- TSR1 (TSR1 ribosome maturation factor)
- RPSA2 (ribosomal protein SA 2)
- NOL11 (nucleolar protein 11)
- RBFA (ribosome binding factor A)
- PDCD11 (programmed cell death 11)
- POP1 (POP1 ribonuclease P/MRP subunit)
- RIOK3 (RIO kinase 3)
- RRP7BP (ribosomal RNA processing 7 homolog B, pseudogene)
- TFB1M (transcription factor B1, mitochondrial)
- TRMT112 (tRNA methyltransferase activator subunit 11-2)
- LSM6 (LSM6 homolog, U6 small nuclear RNA and mRNA degradation associated)
- RPSA (ribosomal protein SA)
- NOA1 (nitric oxide associated 1)
